GOBP_POSITIVE_REGULATION_OF_SKELETAL_MUSCLE_TISSUE_REGENERATION
Mus musculus, MSigDB 2026.2.Mm, GO biological process

positive regulation of skeletal muscle tissue regeneration

Exact source: GO:0043415

Members (10):
- Capn3 (calpain 3)
- Stx11 (syntaxin 11)
- Cd36 (CD36 molecule)
- Myod1 (myogenic differentiation 1)
- Ppard (peroxisome proliferator activator receptor delta)
- Igf1 (insulin-like growth factor 1)
- Mapk1 (mitogen-activated protein kinase 1)
- Mir675 (microRNA 675)
- Sox15 (SRY (sex determining region Y)-box 15)
- Hopx (HOP homeobox)
